N4-(beta-N-acetylglucosaminyl)-L-asparaginase activity
Drosophila melanogaster, Gene Ontology annotations

Catalysis of the reaction: N(4)-(beta-N-acetyl-D-glucosaminyl)-L-asparagine + H2O = N-acetyl-beta-D-glucosaminylamine + L-aspartate + H+.

Identifier: GO:0003948
Parent terms: is a hydrolase activity, acting on carbon-nitrogen (but not peptide) bonds, in linear amides
Aspect: molecular function
Evidence codes: IBA biological aspect of ancestor; IEA electronic annotation; ISS sequence or structural similarity

Genes annotated directly (3):
- CG4372 (uncharacterized protein): enables, IBA
- CG1827 (uncharacterized protein): enables, IEA; ISS; IBA
- CG10474 (uncharacterized protein): enables, IBA
